GO term: mitochondrial transcription
Species: Arabidopsis thaliana
Database: Gene Ontology annotations
Description: The synthesis of RNA from a mitochondrial DNA template, usually by a specific mitochondrial RNA polymerase.
Identifier: GO:0006390
Synonyms: transcription from mitochondrial promoter
Parent terms: is a mitochondrial RNA metabolic process; is a DNA-templated transcription; part of mitochondrial gene expression
Child terms with annotated genes: termination of mitochondrial transcription (1)
Aspect: biological process
Evidence codes: IBA biological aspect of ancestor

Genes annotated directly (3):
- AT5G15700 (DNA/RNA polymerases superfamily protein): involved in, IBA
- MGP3 (male gametophyte defective 3): involved in, IBA
- SCA3 (DNA/RNA polymerases superfamily protein): involved in, IBA

Further genes annotated to more specific terms (1):
PTAC15
